Organism: Mus musculus
Source: Rat Genome Database disease ontology annotations
Evidence codes: IMP mutant phenotype; ISO sequence orthology

Genes annotated directly (11):
- Gatm (glycine amidinotransferase (L-arginine:glycine amidinotransferase)): ISO from ClinVar PMID:25741868
- Vdr (vitamin D (1,25-dihydroxyvitamin D3) receptor): ISO from ClinVar PMID:10204116; ISO from ClinVar PMID:21168462
- Slc34a3 (solute carrier family 34 (sodium phosphate), member 3): ISO from ClinVar PMID:16199547
- Enpp1 (ectonucleotide pyrophosphatase/phosphodiesterase 1): ISO from ClinVar PMID:10480624
- Fgf23 (fibroblast growth factor 23): ISO PMID:14988389
- Phex (phosphate regulating endopeptidase homolog, X-linked): ISO from ClinVar PMID:10439971; ISO from ClinVar PMID:10737991; ISO from ClinVar PMID:11004247
- Fam20c (FAM20C, golgi associated secretory pathway kinase): IMP PMID:22615579
- Ctns (cystinosis, nephropathic): ISO from ClinVar PMID:25741868
- Fbn1 (fibrillin 1): ISO from ClinVar PMID:25741868
- Wdr72 (WD repeat domain 72): ISO from ClinVar PMID:19853237
- Clcn5 (chloride channel, voltage-sensitive 5): ISO from ClinVar PMID:10469281

Further genes annotated to more specific terms (4):
- Dmp1 (dentin matrix protein 1)
- Bglap (bone gamma carboxyglutamate protein)
- Slc34a1 (solute carrier family 34 (sodium phosphate), member 1)
- Pth (parathyroid hormone)

Disease: Hypophosphatemic Rickets
A disorder characterized by HYPOPHOSPHATEMIA; RICKETS; OSTEOMALACIA; resulting from lack of phosphate reabsorption by the kidneys and possible defects in vitamin D metabolism.
Identifier: DOID:9001458
Synonyms: Acquired Vitamin D Resistant Rickets; Hypocalcemic Vitamin D Resistant Rickets; Hypophosphatemia, Vitamin D-Resistant Rickets; Hypophosphatemic Ricket; Hypophosphatemic Vitamin D Resistant Rickets; Vitamin D-Resistant Rickets
Parent terms: is a hypophosphatemia; is a rickets
Child terms with annotated genes: Familial Hypophosphatemic Rickets (11)
